Set: multimeric ribonuclease p complex
Species: Homo sapiens
Database: Harmonizome dataset COMPARTMENTS Curated Protein Localization Evidence Scores
Description: A ribonuclease P complex that generally contains a single RNA molecule and several protein molecules. Examples of this complex are found in Archaeal species. (Gene Ontology, GO_0030681)
Set type: cellular component
Association: protein-cellular component associations by integrating evidence from manual literature curation
Measurement: association by literature curation

Genes (7):
POP1 RPP40 RPP38 RPP30 POP7 POP5 POP4
